Organism: Homo sapiens
Source: miEAA, NPInter precursor

microRNAs (5):
hsa-mir-210, hsa-mir-222, hsa-mir-24-1, hsa-mir-320a, hsa-mir-421

microRNA set: MEF2D
